# autosomal dominant distal hereditary motor neuronopathy 7

Organism: Homo sapiens
Source: Rat Genome Database disease ontology annotations
Evidence codes: EXP inferred from experiment; IAGP association of genotype and phenotype

An autosomal dominant distal hereditary motor neuronopathy that is characterized by slowly progressive distal atrophy and weakness affecting first the upper limbs and later the lower limbs and vocal cord paresis and that has material basis in heterozygous mutation in the SLC5A7 gene on 2q12.3.

Genes annotated directly (1):
- SLC5A7 (solute carrier family 5 member 7): EXP from CTD; IAGP from OMIM; IAGP from ClinVar PMID:17576681; 3 more

Identifier: DOID:0111199
Synonyms: dHMN7; DHMN7A; DHMNVP; DHMNVPy; distal hereditary motor neuronopathy, Harding type VIIA; distal hereditary motor neuronopathy type 7
Parent terms: is a autosomal dominant distal hereditary motor neuronopathy; is a motor peripheral neuropathy; is a Vocal Cord Paralysis
